positive regulation of attachment of spindle microtubules to kinetochore
Mus musculus, Gene Ontology annotations

Any process that activates or increases the frequency, rate or extent of the attachment of spindle microtubules to the kinetochore.

Identifier: GO:0051987
Synonyms: up regulation of attachment of spindle microtubules to kinetochore; up-regulation of attachment of spindle microtubules to kinetochore; upregulation of attachment of spindle microtubules to kinetochore
Parent terms: is a positive regulation of chromosome segregation; is a regulation of attachment of spindle microtubules to kinetochore
Regulates: positively regulates attachment of spindle microtubules to kinetochore
Child terms with annotated genes: positive regulation of attachment of mitotic spindle microtubules to kinetochore (8)
Aspect: biological process
Evidence codes: IBA biological aspect of ancestor; IEA electronic annotation; IMP mutant phenotype; ISO sequence orthology

Genes annotated directly (4):
- Ccnb1 (cyclin B1): involved in, IEA; ISO
- Sirt2 (sirtuin 2): involved in, IMP PMID:24334550
- Cenpe (centromere protein E): involved in, IMP PMID:12361599
- Rcc2 (regulator of chromosome condensation 2): involved in, IBA; IEA; ISO

Further genes annotated to more specific terms (8):
- Aurkb (aurora kinase B)
- Becn1 (beclin 1, autophagy related)
- Birc5 (baculoviral IAP repeat-containing 5)
- Cdca8 (cell division cycle associated 8)
- Hnrnpu (heterogeneous nuclear ribonucleoprotein U)
- Incenp (inner centromere protein)
- Kat2b (K(lysine) acetyltransferase 2B)
- Kat5 (K(lysine) acetyltransferase 5)
